Set: ubiquitination-like modification-dependent protein binding
Species: Homo sapiens
Database: Harmonizome dataset GO Molecular Function Annotations 2023
Link: http://amigo.geneontology.org/amigo/term/GO:0140035
Set type: molecular function
Association: gene-molecular function associations from curated gene annotations
Measurement: association by literature curation

Genes (14):
ANKRD13A, ANKRD13B, ANKRD13D, DAXX, DNAJB2, FAAP20, FSCN1, IDE, LAPTM5, PEX1, PEX6, PML, SQSTM1, VCP
